Organism: Rattus norvegicus
Source: Gene Ontology annotations
Aspect: cellular component
Further genes annotated only to more specific terms: 689
Evidence codes: IBA biological aspect of ancestor; IDA direct assay; IEA electronic annotation; ISO sequence orthology; ISS sequence or structural similarity; TAS traceable author statement

Genes annotated directly (11):
- Tekt2 (tektin 2): located in, ISS; IEA; ISO
- Diaph3 (diaphanous-related formin 3): is active in, ISO
- Nek7 (NIMA-related kinase 7): is active in, ISO
- Cenpv (centromere protein V): is active in, IEA; ISO
- Mark4 (microtubule affinity regulating kinase 4): is active in, IEA; ISO | located in, IEA; ISO
- Tubg1 (tubulin, gamma 1): located in, TAS PMID:10470852; IEA
- Abca2 (ATP binding cassette subfamily A member 2): located in, IDA PMID:16539677
- Lats1 (large tumor suppressor kinase 1): is active in, IEA; ISO
- Specc1l (sperm antigen with calponin homology and coiled-coil domains 1-like): is active in, IBA | located in, ISO
- Ccdc61 (coiled-coil domain containing 61): located in, ISS; IEA; ISO
- Arfgef2 (ARF guanine nucleotide exchange factor 2): located in, ISS; IEA; ISO

Genes annotated directly: located in, IEA; ISO (12):
- Cetn1 (centrin 1)
- Eml4 (EMAP like 4)
- Ppp1r42 (protein phosphatase 1, regulatory subunit 42)
- Map4 (microtubule-associated protein 4)
- Birc6 (baculoviral IAP repeat-containing 6)
- Flot1 (flotillin 1)
- Knstrn (kinetochore-localized astrin/SPAG5 binding protein)
- Chmp1a (charged multivesicular body protein 1A)
- Pcnt (pericentrin)
- Nde1 (nudE neurodevelopment protein 1)
- Tubgcp2 (tubulin gamma complex component 2)
- Nlrp3 (NLR family, pyrin domain containing 3)

Genes annotated directly: located in, IEA (30):
- Actr1a (actin related protein 1A)
- Cetn2 (centrin 2)
- Lrp1 (LDL receptor related protein 1)
- Fam234b (family with sequence similarity 234, member B)
- Ppp1cc (protein phosphatase 1 catalytic subunit gamma)
- Cep43 (centrosomal protein 43)
- Tm9sf2 (transmembrane 9 superfamily member 2)
- Myo18a (myosin XVIIIa)
- Cdk5rap2 (CDK5 regulatory subunit associated protein 2)
- Tubgcp3 (tubulin gamma complex component 3)
- Cep20 (centrosomal protein 20)
- Cplane2 (ciliogenesis and planar polarity effector complex subunit 2)
- Slc25a54 (solute carrier family 25, member 54)
- Tubgcp5 (tubulin gamma complex component 5)
- Dapk3 (death-associated protein kinase 3)
- Nubp2 (NUBP iron-sulfur cluster assembly factor 2)
- Ift81 (intraflagellar transport 81)
- Tppp (tubulin polymerization promoting protein)
- Akap9 (A-kinase anchoring protein 9)
- Ccdc88b (coiled-coil and HOOK domain protein 88B)
- Katnb1 (katanin regulatory subunit B1)
- Tubgcp4 (tubulin gamma complex component 4)
- Tubgcp6 (tubulin gamma complex component 6)
- Glg1 (golgi glycoprotein 1)
- Nubp1 (NUBP iron-sulfur cluster assembly factor 1)
- Tubg2 (tubulin, gamma 2)
- Pde4dip (phosphodiesterase 4D interacting protein)
- Cetn4 (centrin 4)
- Mzt1 (mitotic spindle organizing protein 1)
- Actr1b (actin related protein 1B)

Genes annotated directly: is active in, IBA (30):
- Ccnd3 (cyclin D3)
- Ccno (cyclin O)
- Ccna2 (cyclin A2)
- 4933427D14Rikl (RIKEN cDNA 4933427D14 gene like)
- Clasp2 (cytoplasmic linker associated protein 2)
- Specc1 (sperm antigen with calponin homology and coiled-coil domains 1)
- Mapre2 (microtubule-associated protein, RP/EB family, member 2)
- Kif17 (kinesin family member 17)
- Ccnb2 (cyclin B2)
- Ccne2 (cyclin E2)
- Ccne1 (cyclin E1)
- Mapre1 (microtubule-associated protein, RP/EB family, member 1)
- Ccdc81 (coiled-coil domain containing 81)
- Ccnb1 (cyclin B1)
- Dcdc2c (doublecortin domain containing 2C)
- Ift57 (intraflagellar transport 57)
- Ccnd1 (cyclin D1)
- Ift46 (intraflagellar transport 46)
- Ccnd2 (cyclin D2)
- Ccna1 (cyclin A1)
- Kifc1 (kinesin family member C1)
- Pibf1 (progesterone immunomodulatory binding factor 1)
- Cep70 (centrosomal protein 70)
- Ift38 (intraflagellar transport 38)
- Ccnjl (cyclin J-like)
- Tpgs1 (tubulin polyglutamylase complex subunit 1)
- Mapre3 (microtubule-associated protein, RP/EB family, member 3)
- Stil (STIL, centriolar assembly protein)
- Dcdc2a (doublecortin domain containing 2a)
- Ccnf (cyclin F)

Genes annotated directly: located in, ISO (14):
Aldob, Aurka, Ccp110, Cracr2a, Dynlt4, Exoc7, Kif12, Krt18, Map1s, Mlph, Ndel1, Pax2, Prkcz, Tcp1

GO term: microtubule organizing center
An intracellular structure that can catalyze gamma-tubulin-dependent microtubule nucleation and that can anchor microtubules by interacting with their minus ends, plus ends or sides.
Identifier: GO:0005815
Synonyms: microtubule organising centre; MTOC
Parent terms: is a cellular anatomical structure; part of microtubule cytoskeleton
Child terms with annotated genes: gamma-tubulin complex (13); centrosome (637); centriole (161); katanin complex (4); interphase microtubule organizing center (5); ciliary basal body (229)
